# PMC8724844-bt-30-1-98-supple2.xlsx-GO BP-CDK9 CDK9

Organism: Homo sapiens
Source: Enrichr library Rummagene kinases
Set type: gene sets mined from supplementary tables of open-access papers
Resource: https://rummagene.com/

Genes (1793):
A1BG A2M A3GALT2 AASS ABAT ABCA1 ABCA7 ABCB6 ABCC1 ABCC4 ABCC5 ABCC9 ABCD1 ABHD2 ABI1 ABI2 ABL1 ABR ACAA2 ACE ACER1 ACMSD ACOT1 ACOT2 ACOT4
ACOT7 ACOT8 ACSF3 ACSL3 ACSL4 ACSM1 ACSM2A ACSM2B ACTR1A ACTR2 ACTR3 ACVR1C ADA ADAM10 ADAM8 ADAMTS13 ADAMTS5 ADAMTS7 ADAMTS8 ADAR ADARB1 ADCY1 ADCY3 ADCY5 ADCY6
ADCY7 ADCY8 ADCYAP1 ADCYAP1R1 ADD1 ADD2 ADGRF5 ADGRG2 ADH1A ADH1B ADH1C ADH5 ADH7 ADHFE1 ADK ADM ADORA1 ADORA2A ADORA2B ADPRHL1 ADRA1A ADRA1B ADRA2A ADRA2B ADRB2
ADRM1 ADSS1 AFG3L2 AFM AFMID AFP AGAP2 AGBL1 AGER AGL AGPAT1 AGR2 AGRN AGT AGTR1 AGTR2 AHCYL1 AIF1 AIRE AK1 AK6 AKAP13 AKAP8 AKAP9 AKR1A1
AKR1B1 AKR1C1 AKR1C2 AKR1C3 AKR1C4 AKT1 AKT3 ALAD ALAS2 ALDH1A3 ALDH9A1 ALG10 ALG10B ALG3 ALKBH2 ALKBH3 ALOX12 ALYREF AMBP AMER1 AMH ANAPC10 ANGPTL3 ANKRD13B ANO4
ANO6 ANXA1 ANXA2 ANXA2P2 AP1G1 AP1M2 AP2A1 AP2M1 AP3B1 AP3S2 APAF1 APCDD1 APCS APELA APOA1 APOA2 APOA5 APOB APOBEC2 APOBEC3B APOBEC3D APOBEC3F APOBEC3G APOBEC3H APOC1
APOD APPL1 AQP1 AQP3 ARFGEF1 ARFGEF2 ARG2 ARHGEF33 ARHGEF9 ARIH2 ARL13B ARL4A ARL4C ARL6IP5 ARMCX5-GPRASP2 ARPC1B ARPC2 ARPC3 ARPC5 ARRDC3 ARX ASCC3 ASPM ASTL ATF2
ATF6B ATG7 ATP11C ATP13A2 ATP1A1 ATP2C1 ATP5PD ATP6AP2 ATP8B1 ATP9A ATXN2L AVIL AVP AZIN2 B3GALT5 B3GALT9 B3GLCT B3GNT3 B4GALNT2 B4GALT1 B4GALT7 BAIAP2 BASP1 BATF BAZ2A
BCAP31 BCKDK BCL2L10 BCL2L11 BCO1 BET1 BHMT2 BLOC1S6 BMP10 BNIPL BPNT1 BRF1 BSPH1 BTBD9 BTN2A1 BTN2A2 BTN2A3P BUD23 C1QL1 C1QTNF1 C1QTNF3 C1QTNF4 CACNG2 CACNG3 CALCOCO2
CALCRL CALHM1 CAND2 CAP2 CAPN10 CARM1 CARMIL2 CATSPER1 CBL CBLIF CCBE1 CCDC85B CCL18 CCL26 CCL3 CCL3L1 CCL3L3 CCM2L CCN2 CCNO CCR1 CCR5 CCR6 CCR7 CCR9
CCT2 CCT4 CCT7 CCT8 CD109 CD160 CD200R1 CD200R1L CD209 CD226 CD24 CD274 CD2AP CD300A CD300LF CD55 CD96 CDC37 CDC50B CDCA5 CDH11 CDH13 CDH17 CDH2 CDH3
CDH4 CDH5 CDH8 CDH9 CDIPT CDK2 CDK2AP2 CDK4 CDK5 CDK6 CDK7 CDK9 CDKN1A CDKN1B CDKN1C CDKN2A CDKN2B CDKN2D CDO1 CDS1 CDSN CDX1 CEACAM1 CEACAM5 CEACAM6
CEACAM7 CEBPA CEBPB CEL CELA1 CELF1 CELSR2 CELSR3 CENPA CEP120 CEP250 CEP295NL CEP43 CEPT1 CERS1 CERS2 CERT1 CETN2 CFDP1 CFL1 CFL2 CFTR CGA CGAS CHAD
CHAF1A CHCHD4 CHD1 CHEK1 CHEK2 CHGA CHI3L1 CHIT1 CHKA CHL1 CHM CHMP2B CHMP4B CHMP4BP1 CHP1 CHRFAM7A CHRM1 CHRM3 CHRM5 CHRNA1 CHRNA3 CHRNA4 CHRNA7 CHRNB2 CHRNB4
CHST4 CHUK CIB1 CIB2 CIDEA CISH CITED2 CKB CLASP2 CLCF1 CLCN1 CLCN2 CLCN3 CLDN16 CLGN CLN3 CLN5 CLTC CLU CMA1 CMKLR1 CMPK2 CMTM3 CNGA3 CNGB1
CNIH2 CNMD CNOT1 CNPY2 CNR1 CNR2 CNTF CNTFR CNTNAP2 COBL COL16A1 COL17A1 COL1A1 COL2A1 COL3A1 COL4A1 COL4A3 COL5A1 COL6A1 COLEC10 COMMD1 COMT COPS8 COQ7 CORIN
CORO1A CORO1C COX10 COX11 COX17 CPB2 CPE CPEB2 CPLX1 CPLX2 CPN1 CPOX CPQ CPS1 CPSF4 CPT1A CPT1C CR1 CR1L CRABP1 CREB1 CREB3 CREBBP CREBRF CRH
CRHBP CRHR1 CRK CRKL CRP CRTAP CRTC1 CRY1 CRYAB CRYZ CSF1 CSF1R CSF2 CSF2RB CSH1 CSH2 CSHL1 CSK CSNK1D CSNK2B CSPG5 CST3 CT45A1 CT45A10 CT45A2
CT45A3 CT45A5 CT45A6 CT45A7 CT45A8 CT45A9 CTBP1 CTBP2 CTCF CTCFL CTH CTHRC1 CTLA4 CTNNA1 CTNNA2 CTNNB1 CTNS CTRC CTSB CTSH CTSL CTSV CTTN CX3CR1 CXADR
CXCL13 CYBA CYBB CYFIP1 CYFIP2 CYGB CYP11B1 CYP11B2 CYP17A1 CYP19A1 CYP1A1 CYP1A2 CYP1B1 CYP24A1 CYP26A1 CYP27B1 CYP2E1 CYP2J2 CYP2R1 CYP2U1 CYP4A11 CYP4A22 CYP51A1 CYP7A1 CYSLTR1
DAB1 DAB2 DAB2IP DACT2 DAG1 DAGLB DAND5 DAO DAPK1 DAXX DBN1 DBX1 DCC DCP1B DCP2 DCT DCTN1 DCUN1D3 DDB2 DDIT3 DDX1 DDX11 DDX11L8 DDX12P DDX17
DDX3X DDX5 DEAF1 DEFA5 DEFB118 DEFB131A DEFB131B DEGS2 DFFA DGKQ DHFR DHFR2 DHRS2 DHRS9 DHX36 DHX8 DHX9 DIAPH1 DICER1 DIS3L2 DKC1 DKK1 DKK3 DLAT DLC1
DLD DLG1 DLG2 DLG4 DLL3 DLX1 DMBX1 DMC1 DMD DMRT1 DMTN DNA2 DNAAF1 DNAJB6 DNAL4 DNASE1 DNM1 DNM1L DNM2 DNMT1 DNMT3A DNPH1 DOCK2 DONSON DPY19L3
DPYD DRD1 DRD2 DRD5 DROSHA DSC2 DSCAM DSP DSPP DSTN DTD2 DTX3L DUSP1 DUSP10 DUSP12 DUSP14 DVL1 DVL1P1 DYNC1H1 DYRK1A E2F1 E2F3 E2F7 EBI3 EBNA1BP2
ECE1 EDAR EDDM3A EDDM3B EDIL3 EDN1 EDN3 EDNRA EDNRB EEF2 EFNA1 EFNB2 EFNB3 EFS EGF EGFLAM EGFR EGLN2 EGR1 EGR2 EGR3 EHD1 EHMT2 EIF1 EIF2AK1
EIF2AK4 EIF2D EIF2S1 EIF3L EIF3M EIF4E EIF4EBP1 EIF5A EIF5AL1 ELANE ELF3 ELF4 ELF5 ELK1 ELOVL2 EMB EMC1 EMD EME1 EMG1 EMILIN1 EMP2 EMX1 EMX2 EN1
ENAM ENDOG ENG ENO1 ENTR1 EPAS1 EPB41 EPHA2 EPHA4 EPHA7 EPHB1 EPHB2 EPO EPOP ERBB2 ERCC1 ERCC2 ERCC8 EREG ERFE ERG28 ERI2 ERLIN1 ERN2 ESM1
ESR1 ETFA ETS1 ETS2 ETV1 ETV2 ETV6 EVI5L EXOC3 EXOC7 EXOSC2 EXOSC6 EXOSC8 EXT1 EYA1 EYA4 EZH1 EZH2 F2R F3 FABP3 FABP5 FABP5P3 FAF1 FAH
FAIM2 FAM107A FAM3D FAM89B FANCA FARSB FAS FASN FASTKD2 FBL FBLN5 FBN1 FBP1 FBXO22 FBXO32 FBXO45 FCER1G FCER2 FCGR2A FCGR2B FCGR2C FCHO2 FCN1 FCN2 FCRL3
FCRL5 FEM1B FERD3L FGB FGF1 FGF10 FGF12 FGF14 FGF2 FGF4 FGF7 FGF8 FGF9 FGFBP3 FGFR1 FGFR2 FLCN FLNA FLOT1 FLOT2 FLRT3 FLT1 FLT3 FMC1 FMC1-LUC7L2
FMO1 FMR1 FOS FOXA1 FOXA2 FOXC1 FOXC2 FOXF1 FOXG1 FOXJ1 FOXN3 FOXN4 FOXO1 FOXO6 FOXP1 FRAT1 FRS2 FRY FST FSTL3 FTCD FTH1 FUCA1 FUT7 FUT9
FXN FZD10 G3BP1 G6PC1 G6PD GAB1 GABRR1 GADD45G GAK GALC GALM GALNT13 GAPT GAS2L1 GAS6 GATA2 GATA3 GATA4 GATA5 GDF11 GDF7 GET3 GFRAL GFY GGT6
GH1 GH2 GHRHR GHSR GINS2 GIPC1 GJA5 GJC1 GJE1 GK5 GLCE GLI1 GLI2 GLI3 GLMN GLRA1 GLRX3 GLS2 GLUL GLYAT GLYCTK GNA11 GNA13 GNAI2 GNAT1
GNB5 GNE GNG7 GNMT GNPDA1 GOT1 GOT2 GPAT2 GPAT4 GPC6 GPD1L GPER1 GPHB5 GPHN GPI GPLD1 GPM6B GPR156 GPR161 GPR180 GPR4 GPRASP2 GPS2 GRAMD2A GRB10
GREM1 GRIK3 GRIN1 GRIN3A GRK2 GRN GSC GSG1L GSK3A GSN GSTM1 GSTM5 GSTO2 GSTP1 GSTZ1 GSX2 GTF3C6 GUCY1A2 H1-8 HACD2 HAS2 HAX1 HBS1L HCN1 HCN4
HDAC2 HDAC5 HDAC6 HENMT1 HES1 HEXIM1 HEY1 HEY2 HEYL HFE HIF1A HIP1 HIPK1 HIPK3 HLA-DMA HLCS HMG20B HMGB1 HMGCL HMGCR HMGN1 HMGXB4 HNRNPA0 HNRNPR HOGA1
HORMAD2 HOXA3 HOXA5 HOXB13 HOXC13 HPN HPSE HPX HRG HRH3 HS3ST5 HSBP1 HSD17B10 HSPA1A HSPA2 HSPA5 HSPB6 HSPH1 HTR1B HTRA2 HTT HUS1B HUWE1 HYOU1 ICAM1
ICE1 IDH1 IFIT1 IFIT1B IFITM2 IFITM3 IFNL1 IFNL2 IFNL3 IFT172 IFT27 IFT43 IFT80 IGF2BP1 IGFBP5 IGFBP7 IGLL1 IGLL5 IKBKB IL10 IL10RA IL12B IL17F IL17RA IL18BP
IL1A IL1B IL1RAPL1 IL23R IL27 IL2RG IL36RN IL4R INHA INS INSL5 INSM1 IQCF1 IQGAP2 IRAK3 IRF1 IRX2 IRX5 ISCA2 ITGA2 ITGAM ITGAV JAG1 JAK2 JAKMIP1
JAML JMJD1C JMJD7 JMJD7-PLA2G4B KANK1 KANK2 KAT5 KAT7 KATNB1 KCNA1 KCNB1 KCNE3 KCNH2 KCNJ11 KCNJ12 KCNJ18 KCNK7 KCNMB2 KCTD11 KCTD7 KDELR1 KDF1 KDM1A KDM2A KDM4C
KDM5B KEL KERA KHDRBS1 KIF1C KIF20A KIF2C KIF3A KIF4A KIF4B KIF5B KITLG KLB KLF1 KLF2 KLHL40 KLHL41 KLK8 KLRC4-KLRK1 KLRG1 KLRK1 KPTN KRT14 KRT71 KRT8
LAG3 LANCL1 LBX1 LCLAT1 LDLR LDLRAP1 LEO1 LHFPL2 LHX1 LIAS LIG4 LILRA1 LILRA2 LILRA3 LILRA4 LILRA6 LILRB1 LILRB2 LILRB5 LINC02210-CRHR1 LMNA LMOD1 LOX LOXL2 LPAR1
LPAR6 LPCAT3 LRCOL1 LRGUK LRIG3 LRP5 LRP6 LRPPRC LRRC15 LRRC17 LRRC32 LRRC38 LRRK2 LRRTM2 LSM11 LTBP3 LYN LYPLA1 LYST LYVE1 M1AP MAB21L2 MAD2L2 MAEA MAGED2
MAL2 MALRD1 MALT1 MAN1A2 MAN2B2 MAP3K2 MAPK14 MAPK15 MAPRE1 MAPRE2 MAST2 MBNL2 MCRS1 MDH1B ME3 MED6 MEF2C MEI4 MEIOB MEOX1 MERTK MESD METAP2 MGLL MICA
MICB MICU1 MIMS2 MLH1 MLKL MMAA MMP24 MNDA MOCS3 MOGAT1 MOS MRAP2 MRLN MRPL18 MRPS31 MSH6 MSTN MSX1 MSX2 MT3 MTAP MTERF1 MTERF4 MTF2 MTHFD1L
MTHFS MTO1 MTOR MTPN MYBBP1A MYF5 MYL2 MYL6B MYL9 MYMX MYO1C MYOD1 MYOF MYOM3 N4BP2L2 NAA30 NAALAD2 NACC2 NALCN NAMPT NAPEPLD NAT1 NAT2 NAXE NCAPH
NCKAP1L NCOA2 NCOA7 NDC80 NDRG1 NDUFA11 NDUFC2 NDUFC2-KCTD14 NEBL NEFH NEK6 NES NET1 NEU3 NEUROD1 NFASC NFAT5 NFKBIE NISCH NKX2-5 NKX2-6 NLE1 NLGN1 NLRC3 NLRP3
NME6 NMT1 NMU NMUR1 NOD1 NOP53 NOTCH1 NOTCH3 NOXA1 NPC2 NPFFR2 NPHP3 NPM1 NPM2 NPM3 NPRL2 NR0B1 NR1H3 NR2E3 NR5A1 NRG3 NSMCE2 NT5C2 NUBP2 NUDT1
NUDT21 NUDT3 NUDT4 NUDT5 NUP35 NUP62 NUP98 NUS1 NUTF2 NXF1 OCLN OCSTAMP ODAD3 OGA OGG1 OLFM1 OLIG2 OLIG3 OMA1 OPN1LW OPN1MW OPN1MW2 OPN1MW3 OPTN OR5I1
OS9 OSBPL11 OSBPL8 OSCAR OSR1 OSR2 OST4 OTOP1 OTUD6A OTUD7A OXT P2RX2 P2RY10 P2RY4 P3H3 P3H4 PACSIN2 PADI2 PAICS PANX1 PARD3B PARK7 PARP1 PARP2 PARP3
PASK PAX2 PAXIP1 PAXX PC PCARE PCGF3 PCSK9 PDCD6 PDCD6IP PDCL PDE10A PDGFA PDGFRA PDIA6 PDPN PDX1 PDZD11 PDZK1 PDZK1P1 PELI3 PEMT PET100 PEX5L PFKFB1
PGLYRP2 PGLYRP3 PHB1 PHB2 PHF24 PHF8 PHGDH PHOX2A PIAS3 PIBF1 PIGK PIGN PIH1D1 PIK3AP1 PIKFYVE PITX3 PKD1 PKD1L3 PKDREJ PKIG PKP3 PLA2G15 PLA2G4B PLA2R1 PLAAT3
PLCB1 PLCD3 PLCL2 PLK2 PLK3 PLK4 PLS1 PLXNC1 PMVK PNKD PNKP POLD3 POLL POM121 POM121B POM121C POP1 POP7 POPDC1 POSTN POT1 POU4F2 POU6F2 PPARD PPARGC1A
PPARGC1B PPIF PPIP5K2 PPP1R15A PQBP1 PRDM7 PRDM9 PRDX3 PRDX4 PREB PRG3 PRICKLE1 PRIMPOL PRKAA1 PRKD2 PRKDC PRMT3 PRMT5 PROCA1 PROCR PROM2 PRPS1L1 PRRT2 PRXL2C PSG1
PSG3 PSG4 PSG6 PSG7 PSG8 PSG9 PSIP1 PSMB11 PSMD14 PSME3 PSME4 PSPH PSTK PTCD1 PTGES3 PTK2B PTP4A3 PTPMT1 PTPN22 PTPRT PTPRU PUM2 PUSL1 PWP1 PYCARD
PYCR2 PYHIN1 RAB10 RAB32 RAB35 RAB3GAP1 RAB7B RAB8B RABEPK RACK1 RAD50 RAD51AP1 RAI1 RAMP1 RAMP2 RAMP3 RANBP6 RANBP9 RAPGEF1 RAPGEF3 RASA4 RASA4B RASGRP1 RASSF8 RBCK1
RBM14 RBM14-RBM4 RBM24 RBPJ RBPMS RC3H1 RCAN2 RCHY1 RCL1 RDH10 RDH13 REM2 RER1 RFC2 RFFL RFLNA RFX6 RGS14 RHOA RHOV RICTOR RIDA RIPK3 RNASEH2A RNF125
RNF139 RNF157 RNF168 RNF207 RNF212 RNF41 RNPS1 ROMO1 RPIA RPL10L RPL13A RPUSD1 RRAGA RRAGB RRP8 RRS1 RTN3 RTP1 RUNDC3A RUVBL2 RXYLT1 S1PR1 SAE1 SAMD9L SAMM50
SAP18 SARDH SASH1 SAT2 SATB2 SAXO1 SCAMP2 SCLT1 SCP2D1 SDHAF3 SDS SEC24B SEC61B SELENOM SEMA3A SEMA3C SEMA4D SEMA4F SEPHS2 SERINC3 SERPINA12 SESN3 SETD2 SEZ6 SF3A1
SF3B4 SGO2 SH2B3 SH2D3C SHANK2 SIGLEC14 SIGLEC5 SIGMAR1 SIK1 SIRPA SIRPB1 SIRPG SIRT1 SIRT2 SIRT4 SIX2 SIX5 SLAMF6 SLC12A7 SLC13A4 SLC16A10 SLC16A11 SLC17A3 SLC17A4 SLC19A2
SLC25A10 SLC25A13 SLC25A15 SLC25A17 SLC25A29 SLC25A4 SLC25A48 SLC26A1 SLC27A1 SLC27A4 SLC27A5 SLC2A13 SLC30A7 SLC30A8 SLC30A9 SLC31A1 SLC32A1 SLC34A2 SLC35B1 SLC35G1 SLC36A4 SLC38A3 SLC38A7 SLC38A9 SLC39A12
SLC39A14 SLC40A1 SLC44A1 SLC46A1 SLC52A3 SLC75A1 SLC7A11 SLC7A9 SLC9A6 SLC9B2 SMAD2 SMAD4 SMAD6 SMARCAL1 SMC4 SMC5 SMPDL3B SMUG1 SNAPC5 SNF8 SNRNP200 SNX18 SNX8 SOCS4 SORBS1
SORBS3 SOX8 SP9 SPAAR SPACA3 SPAG11A SPAG11B SPAG5 SPART SPEM3 SPIDR SPINK13 SPINK5 SPINT2 SPO11 SPON1 SPON2 SPRED1 SPRY1 SPRY2 SPRY3 SPTLC1 SRA1 SSTR1 SSU72
SSX2IP ST3GAL6 ST6GALNAC3 STAG1 STAG2 STARD10 STARD3 STARD4 STIMATE STK25 STK39 STRAP STUB1 STX1B STX4 STX6 SUB1 SUGT1 SULF1 SUN5 SUPT16H SWAP70 SYCE1L SYCP2 SYNCRIP
SYNE2 SYNE4 SYNM SYNPO SYT11 SYT6 SYT9 TAB1 TADA3 TAF8 TAFA3 TAMALIN TANK TAPT1 TARDBP TBC1D20 TBC1D32 TBR1 TBX21 TCIRG1 TDRD5 TDRD9 TDRKH TEN1 TENM1
TENT4A TERB2 TET3 TFIP11 THEM5 TICAM1 TIMM23 TIMM23B TIRAP TKFC TLK2 TLR6 TMC1 TMED2 TMEM170A TMEM201 TMPRSS6 TMSB15A TNFRSF21 TNFSF13B TNIK TNIP1 TNK2 TOB1 TOM1L1
TOP1MT TOPBP1 TOPORS TOR1A TP53RK TPH2 TRAIP TRAK1 TRAP1 TRAPPC3L TRAPPC8 TRDN TREH TREX1 TRIB1 TRIM10 TRIM13 TRIM16 TRIM16L TRIM28 TRIM32 TRIM38 TRIM6 TRIM71 TRIM9
TRIOBP TRMT61A TRUB1 TSFM TSHZ1 TSPAN1 TSPAN2 TSPAN32 TSPAN5 TSTD1 TTBK2 TTLL1 TTLL11 TUBB4A TUBGCP3 TUSC2 TXNIP TYMP UBE2C UBE2S UBE4B UBQLN1 UFL1 UGT1A10 UGT1A7
UGT1A8 UGT1A9 UGT2B10 UGT2B11 UGT2B15 UGT2B17 UGT2B28 UGT2B4 UGT2B7 UGT3A1 UGT3A2 UGT8 UNC13B UNC5D UPP2 UPRT UQCR10 USH1C USP16 USP17L1 USP17L10 USP17L11 USP17L12 USP17L13 USP17L15
USP17L17 USP17L18 USP17L19 USP17L2 USP17L20 USP17L21 USP17L22 USP17L24 USP17L25 USP17L26 USP17L27 USP17L28 USP17L29 USP17L3 USP17L30 USP17L4 USP17L5 USP17L6P USP17L7 USP17L8 USP19 USP20 USPL1 UST VANGL2
VASN VAV3 VAX1 VEGFD VMA12 VPS13A VSIG4 VSTM2L VTI1A VTI1B WAPL WARS2 WASF2 WASF3 WASH2P WASH3P WASH4P WASH6P WASHC1 WBP2NL WDR4 WDR45 WDR5 WDR81 WIPF2
WTIP XKR4 XRN2 YAP1 YME1L1 YWHAQ ZBTB46 ZC3H3 ZDHHC19 ZFPM1 ZFPM2 ZGLP1 ZMPSTE24 ZNF274 ZNF653 ZNF683 ZNHIT1 ZPBP2

Study: PMC8724844
